Compound: SU-014813
Species: Homo sapiens
Database: DGIdb

Targets (7):
- FLT1 (fms related receptor tyrosine kinase 1): inhibitor; ChEMBL
- FLT3 (fms related receptor tyrosine kinase 3): inhibitor; ChEMBL
- FLT4 (fms related receptor tyrosine kinase 4): inhibitor; ChEMBL
- KDR (kinase insert domain receptor): inhibitor; ChEMBL
- KIT (KIT proto-oncogene, receptor tyrosine kinase): inhibitor; ChEMBL
- PDGFRA (platelet derived growth factor receptor alpha): inhibitor; ChEMBL
- PDGFRB (platelet derived growth factor receptor beta): inhibitor; ChEMBL
